Regulator (lncRNA or gene): EBF3-AS
Species: Homo sapiens
Database: LncTarD

Positively regulated targets (1):
- EBF3 (EBF transcription factor 3): Alzheimer's disease, apoptosis process(+); PMID 29298096
